GO term: glucosamine 6-phosphate N-acetyltransferase activity
Species: Macaca mulatta
Database: Gene Ontology annotations
Description: Catalysis of the reaction: D-glucosamine 6-phosphate + acetyl-CoA = N-acetyl-D-glucosamine 6-phosphate + CoA + H+.
Identifier: GO:0004343
Synonyms: glucosamine-phosphate N-acetyltransferase activity
Parent terms: is a N-acetyltransferase activity
Aspect: molecular function
Evidence codes: IEA electronic annotation

Genes annotated directly (1):
- GNPNAT1 (glucosamine-phosphate N-acetyltransferase 1): enables, IEA
